microRNA set: CDF(analogues of curcumin)
Species: Homo sapiens
Database: miEAA, SM2miR mature

microRNAs (12):
hsa-let-7a-5p hsa-miR-200c-3p hsa-miR-146a-5p hsa-miR-101-3p hsa-let-7b-5p hsa-let-7c-5p hsa-miR-34c-5p hsa-let-7d-5p hsa-miR-34a-5p hsa-miR-21-5p hsa-miR-200b-3p hsa-miR-26a-5p
